L-asparagine transmembrane transporter activity
Nakaseomyces glabratus CBS 138, Gene Ontology annotations

Enables the transfer of L-asparagine from one side of a membrane to the other. L-asparagine is the L-enantiomer of alpha-aminosuccinamic acid.

Identifier: GO:0015182
Parent terms: is a neutral L-amino acid transmembrane transporter activity; is a L-amino acid transmembrane transporter activity
Aspect: molecular function
Evidence codes: IEA electronic annotation

Genes annotated directly (1):
- CAGL0J01375g: enables, IEA
